Organism: Homo sapiens
Source: Enrichr library CORUM
Set type: subunits of a protein complex or assembly
Resource: http://mips.helmholtz-muenchen.de/genre/proj/corum/

Genes (12):
- ACTG1 (actin gamma 1)
- SMARCC2 (SWI/SNF related BAF chromatin remodeling complex subunit C2)
- ARID2 (AT-rich interaction domain 2)
- ACTL6A (actin like 6A)
- SMARCD1 (SWI/SNF related BAF chromatin remodeling complex subunit D1)
- SMARCA4 (SWI/SNF related BAF chromatin remodeling complex subunit ATPase 4)
- SMARCB1 (SWI/SNF related BAF chromatin remodeling complex subunit B1)
- PBRM1 (polybromo 1)
- ACTL6B (actin like 6B)
- ACTB (actin beta)
- SMARCC1 (SWI/SNF related BAF chromatin remodeling complex subunit C1)
- SMARCE1 (SWI/SNF related BAF chromatin remodeling complex subunit E1)

Set: PBAF complex (Polybromo- and BAF containing complex) (human)
